Organism: Candida albicans SC5314
Source: Gene Ontology annotations
Aspect: biological process
Evidence codes: IBA biological aspect of ancestor

Genes annotated directly: involved in, IBA (4):
- CAALFM_C205160CA (uncharacterized protein)
- YML6 (mitochondrial 54S ribosomal protein uL4m)
- GCN1 (Gcn1p)
- CAALFM_C500030WA (mitochondrial 54S ribosomal protein uL1m)

Further genes annotated to more specific terms (27):
- ELP3 (Elongator subunit)
- PPR11
- RPL16A (60S ribosomal protein uL13)
- CDC39 (CCR4-NOT core subunit)
- AEP3
- GCN2 (serine/threonine-protein kinase)
- CAALFM_C703840WA (CCR4-NOT core subunit)
- DOM34
- PPR13
- CAALFM_C302290WA (uncharacterized protein)
- DED1 (DEAD-box ATP-dependent RNA helicase)
- CAALFM_CR00820CA (uncharacterized protein)
- CAALFM_C206200CA (GTPase)
- TOR1 (phosphatidylinositol kinase-related protein kinase)
- GIS2 (mRNA-binding translational activator)
- HOG1 (mitogen-activated protein kinase)
- PPR4
- CAALFM_C112570CA (Elongator subunit)
- CAALFM_C101580WA (mitochondrial 54S ribosomal protein uL13m)
- CAALFM_C111900CA (uncharacterized protein)
- ASC1 (40S ribosomal protein RACK1)
- MTG1 (putative GTPase)
- RMS1 (ribosomal lysine N-methyltransferase)
- OFD1 (oxidative DNA demethylase)
- DHH1 (DExD/H-box ATP-dependent RNA helicase)
- PPR7
- RPB7 (DNA-directed RNA polymerase II subunit)

GO term: regulation of translation
Any process that modulates the frequency, rate or extent of the chemical reactions and pathways resulting in the formation of proteins by the translation of mRNA or circRNA.
Identifier: GO:0006417
Synonyms: regulation of protein anabolism; regulation of protein biosynthesis; regulation of protein formation; regulation of protein synthesis
Parent terms: is a post-transcriptional regulation of gene expression; is a regulation of protein metabolic process
Regulates: regulates translation
Child terms with annotated genes: regulation of translational initiation (7); regulation of translational elongation (3); regulation of translational termination (1); negative regulation of translation (11); regulation of translation in response to stress (4); positive regulation of translation (7); regulation of mitochondrial translation (7); regulation of cytoplasmic translation (8)
